# beta-catenin-ICAT complex

Organism: Mus musculus
Source: Gene Ontology annotations
Aspect: cellular component
Evidence codes: IPI physical interaction

Transcription factor complex that inhibits binding of Tcf to beta-catenin while preserving interaction of catenin with cadherin thus inhibiting transcription mediated by beta-catenin-Tcf complex.

Genes annotated directly (2):
- Ctnnb1 (catenin beta 1): part of, IPI PMID:10898789
- Ctnnbip1 (catenin beta interacting protein 1): part of, IPI PMID:10898789

Identifier: GO:1990711
Synonyms: CTNNB1-CTNNBIP1 complex
Parent terms: is a RNA polymerase II transcription repressor complex
